# 'de novo' CTP biosynthetic process

Organism: Caenorhabditis elegans
Source: Gene Ontology annotations
Aspect: biological process
Evidence codes: IEA electronic annotation

The chemical reactions and pathways resulting in the formation of cytidine 5'-triphosphate (CTP) from simpler components.

Genes annotated directly (1):
- ctps-1 (CTP synthase): involved in, IEA

Identifier: GO:0044210
Synonyms: 'de novo' cytidine 5'-triphosphate biosynthetic process
Parent terms: is a CTP biosynthetic process
